steroid binding
Canis lupus familiaris, Gene Ontology annotations

Binding to a steroid, any of a large group of substances that have in common a ring system based on 1,2-cyclopentanoperhydrophenanthrene.

Identifier: GO:0005496
Parent terms: is a lipid binding
Child terms with annotated genes: vitamin D binding (2); sterol binding (54); lithocholic acid binding (1); chenodeoxycholic acid binding (1); estradiol binding (1); steroid hormone binding (3)
Aspect: molecular function
Evidence codes: IBA biological aspect of ancestor; IEA electronic annotation

Genes annotated directly: enables, IEA (10):
AR, ESR1, ESR2, ESRRA, ESRRB, ESRRG, HSD17B1, NR3C1, PGR, SERPINA6

Genes annotated directly: enables, IBA; IEA (6):
- A0A8I3RT99
- GPER1 (G protein-coupled estrogen receptor 1)
- HSD11B1 (hydroxysteroid 11-beta dehydrogenase 1)
- PAQR7 (progestin and adipoQ receptor family member 7)
- PAQR8 (progestin and adipoQ receptor family member 8)
- SHBG (sex hormone binding globulin)

Further genes annotated to more specific terms (57):
A0A8I3PDV0, A0A8I3PFS4, APOA1, APOA2, APOD, CAV1, ERLIN1, ERLIN2, FABP1, GAS1, GC, GPR141, GPR183, GRAMD1A, GRAMD1B, GRAMD1C, LOC119876012, LOC487015, MINAR2, NPC1, NPC1L1, NPC2, NR1H4, OSBP, OSBP2,
OSBPL10, OSBPL11, OSBPL1A, OSBPL2, OSBPL3, OSBPL5, OSBPL6, OSBPL7, OSBPL8, OSBPL9, PROM1, PROM2, RORA, RORC, SCAP, SCARB2, SCP2, SIDT1, SLC38A9, SMO, SOAT1, SOAT2, STAR, STARD3, STARD3NL,
STARD4, STARD5, SULT2B1, TSPO, TSPO2, VDR, VMA12
